Phenotype: Hypertension
Organism: Homo sapiens
Source: Human Phenotype Ontology gene annotations (part 1 of 2)
The presence of chronic increased pressure in the systemic arterial system.
Identifier: HP:0000822
Synonyms: Arterial hypertension; Systemic hypertension
Parent terms: is a Increased blood pressure
Child terms with annotated genes: Episodic hypertension (6); Hypertension associated with pheochromocytoma (17); Hypertensive crisis (37); Renovascular hypertension (28); Hypertension resistant to conventional therapy (2)

Genes with this phenotype in their diseases (441):
- THBD (thrombomodulin): atypical hemolytic-uremic syndrome with thrombomodulin anomaly (OMIM:612926, frequent)
- MT-TV: MELAS syndrome (OMIM:540000)
- ERCC6: Cockayne syndrome type 1 (ORPHA:90321, frequent); Cockayne syndrome type 2 (OMIM:133540)
- EXT2: Potocki-Shaffer syndrome (ORPHA:52022, occasional)
- BBS7: Bardet-Biedl syndrome (ORPHA:110, frequent)
- ZMPSTE24: Hutchinson-Gilford progeria syndrome (ORPHA:740, occasional)
- XPR1: Bilateral striopallidodentate calcinosis (ORPHA:1980, occasional)
- RAB32: Parkinson disease 26, autosomal dominant, susceptibility to (OMIM:620923, 1/1)
- ABCC6: autosomal recessive inherited pseudoxanthoma elasticum (OMIM:264800, 19/67); Pseudoxanthoma elasticum (ORPHA:758, occasional); arterial calcification, generalized, of infancy, 1 (OMIM:208000, 1/2); 2 more
- MED12: cholestasis-pigmentary retinopathy-cleft palate syndrome (OMIM:301068, 1/4)
- NEK8: Autosomal dominant polycystic kidney disease (ORPHA:730, frequent); polycystic kidney disease 8 (OMIM:620903, 16/20)
- REST (RE1 silencing transcription factor): Nephroblastoma (ORPHA:654, occasional)
- POR: Congenital adrenal hyperplasia due to cytochrome P450 oxidoreductase deficiency (ORPHA:95699, occasional); Antley-Bixler syndrome with genital anomalies and disordered steroidogenesis (OMIM:201750, 1/3)
- FKBP6: Williams syndrome (ORPHA:904, frequent)
- LRIG2: Urofacial syndrome (ORPHA:2704, occasional)
- THSD1: Familial cerebral saccular aneurysm (ORPHA:231160, frequent)
- BBS1 (Bardet-Biedl syndrome 1): Bardet-Biedl syndrome 1 (OMIM:209900); Bardet-Biedl syndrome (ORPHA:110, frequent)
- CCDC28B: Bardet-Biedl syndrome 1 (OMIM:209900)
- MT-TC (mitochondrially encoded tRNA cysteine): MELAS syndrome (OMIM:540000)
- WNK4: pseudohypoaldosteronism type 2B (OMIM:614491)
- ACTN4: focal segmental glomerulosclerosis 1 (OMIM:603278, 1/1)
- SCLT1: Bardet-Biedl syndrome (ORPHA:110, frequent)
- CIDEC: CIDEC-related familial partial lipodystrophy (OMIM:615238, 1/1)
- TREX1: Systemic lupus erythematosus (ORPHA:536, frequent); Retinal vasculopathy with cerebral leukoencephalopathy and systemic manifestations (ORPHA:247691, frequent)
- USP8: Cushing disease (ORPHA:96253, frequent); ACTH-secreting pituitary adenoma (OMIM:219090)
- SLC35A2: SLC35A2-congenital disorder of glycosylation (OMIM:300896, 1/3)
- IGHG1: Systemic lupus erythematosus (ORPHA:536, frequent)
- ANGPTL6: Familial cerebral saccular aneurysm (ORPHA:231160, frequent)
- ITGAM: Systemic lupus erythematosus (ORPHA:536, frequent)
- EMILIN1: arterial tortuosity-bone fragility syndrome (OMIM:620908, 1/6)
- TMEM67: Senior-Boichis syndrome (ORPHA:84081, frequent); COACH syndrome 1 (OMIM:216360)
- TLR7: Systemic lupus erythematosus (ORPHA:536, frequent)
- DGKE: Immunoglobulin-mediated membranoproliferative glomerulonephritis (ORPHA:329903, frequent)
- OFD1: orofaciodigital syndrome I (OMIM:311200); Orofaciodigital syndrome type 1 (ORPHA:2750, occasional)
- H19: Nephroblastoma (ORPHA:654, occasional)
- ADAMTSL4: Isolated ectopia lentis (ORPHA:1885, occasional)
- ACP5 (acid phosphatase 5, tartrate resistant): Spondyloenchondrodysplasia (ORPHA:1855, occasional)
- IMPDH2: Autosomal dominant dopa-responsive dystonia (ORPHA:98808, occasional)
- ALG5: Autosomal dominant polycystic kidney disease (ORPHA:730, frequent); polycystic kidney disease 7 (OMIM:620056, 9/18)
- WDR35: cranioectodermal dysplasia 2 (OMIM:613610)
- GPR101: Acromegaly (ORPHA:963, frequent)
- MECP2: Systemic lupus erythematosus (ORPHA:536, frequent)
- MAX: Hereditary pheochromocytoma-paraganglioma (ORPHA:29072, frequent)
- METTL27: Williams syndrome (ORPHA:904, frequent)
- CYP17A1 (cytochrome P450 family 17 subfamily A member 1): Congenital adrenal hyperplasia due to 17-alpha-hydroxylase deficiency (ORPHA:90793, very frequent); congenital adrenal hyperplasia due to 17-alpha-hydroxylase deficiency (OMIM:202110)
- LRP6: coronary artery disease, autosomal dominant 2 (OMIM:610947)
- PAX2: Renal hypoplasia, bilateral (ORPHA:97362, frequent); renal coloboma syndrome (OMIM:120330, 3/4)
- PDCD1: Systemic lupus erythematosus (ORPHA:536, frequent)
- ELP1: Familial dysautonomia (ORPHA:1764, frequent); Riley-Day syndrome (OMIM:223900)
- WDR19: Senior-Loken syndrome (ORPHA:3156, very frequent)
- MYH11: Familial thoracic aortic aneurysm and aortic dissection (ORPHA:91387, frequent)
- RET (ret proto-oncogene): multiple endocrine neoplasia type 2A (OMIM:171400, 13/54); Hereditary pheochromocytoma-paraganglioma (ORPHA:29072, frequent); Sporadic pheochromocytoma/secreting paraganglioma (ORPHA:276621, frequent)
- SMARCAL1: Schimke immuno-osseous dysplasia (ORPHA:1830, frequent); Schimke immuno-osseous dysplasia (OMIM:242900, 3/3)
- DEF6: immunodeficiency 87 and autoimmunity (OMIM:619573, 1/3)
- ECE1: Hirschsprung disease, cardiac defects, and autonomic dysfunction (OMIM:613870, 1/1)
- GEMIN4: neurodevelopmental disorder with microcephaly, cataracts, and renal abnormalities (OMIM:617913, 1/3)
- UBE2L3: Systemic lupus erythematosus (ORPHA:536, frequent)
- CTR9: Nephroblastoma (ORPHA:654, occasional)
- PRTN3: Granulomatosis with polyangiitis (ORPHA:900, occasional)
- ETS1 (ETS proto-oncogene 1, transcription factor): Systemic lupus erythematosus (ORPHA:536, frequent)
- ABCG5: Homozygous familial hypercholesterolemia (ORPHA:391665, frequent)
- APOA4: autosomal dominant tubulointerstitial kidney disease 6 (OMIM:621106, 1/1)
- HTRA1: cerebral arteriopathy, autosomal dominant, with subcortical infarcts and leukoencephalopathy, type 2 (OMIM:616779, 5/11)
- CBS (cystathionine beta-synthase): Homocystinuria due to cystathionine beta-synthase deficiency (ORPHA:394, frequent)
- MC4R: Obesity due to melanocortin 4 receptor deficiency (ORPHA:71529, occasional)
- SDHD: Hereditary pheochromocytoma-paraganglioma (ORPHA:29072, frequent); Sporadic pheochromocytoma/secreting paraganglioma (ORPHA:276621, frequent)
- ITGA8: renal hypodysplasia/aplasia 1 (OMIM:191830)
- PPARG: PPARG-related familial partial lipodystrophy (ORPHA:79083, obligate); PPARG-related familial partial lipodystrophy (OMIM:604367, 3/3)
- MLXIPL: Williams-Beuren syndrome (OMIM:194050, 50%)
- MAFB: multicentric carpo-tarsal osteolysis with or without nephropathy (OMIM:166300, 1/1)
- MKKS (MKKS centrosomal shuttling protein): Bardet-Biedl syndrome (ORPHA:110, frequent)
- VHL: von Hippel-Lindau disease (OMIM:193300); Hereditary pheochromocytoma-paraganglioma (ORPHA:29072, frequent); Von Hippel-Lindau disease (ORPHA:892, frequent); 1 more
- ENPP1: Pseudoxanthoma elasticum (ORPHA:758, occasional); arterial calcification, generalized, of infancy, 1 (OMIM:208000, 1/2); Generalized arterial calcification of infancy (ORPHA:51608, frequent)
- TNFAIP3: Systemic lupus erythematosus (ORPHA:536, frequent)
- KLHL3: pseudohypoaldosteronism type 2D (OMIM:614495)
- H6PD: Hyperandrogenism due to cortisone reductase deficiency (ORPHA:168588, frequent)
- FGA: familial visceral amyloidosis (OMIM:105200)
- FDXR: multiple mitochondrial dysfunctions syndrome 9B (OMIM:620887, 1/1)
- IRF5: Systemic lupus erythematosus (ORPHA:536, frequent)
- JAZF1: Systemic lupus erythematosus (ORPHA:536, frequent)
- ATRX: Cushing disease (ORPHA:96253, frequent)
- CEP83: nephronophthisis 18 (OMIM:615862, 2/6)
- CLCNKA: Bartter syndrome type 4 (ORPHA:89938)
- IFNG: Tuberous sclerosis complex (ORPHA:805, occasional)
- WRN (WRN RecQ like helicase): Werner syndrome (ORPHA:902, occasional)
- NPHP4: Senior-Loken syndrome (ORPHA:3156, very frequent)
- EGFR: inflammatory skin and bowel disease, neonatal, 2 (OMIM:616069, 1/1)
- TNFRSF11B: Juvenile Paget disease (ORPHA:2801, frequent)
- PRNP: Fatal familial insomnia (ORPHA:466, frequent)
- C4A: Systemic lupus erythematosus (ORPHA:536, frequent)
- BBS12: Bardet-Biedl syndrome (ORPHA:110, frequent)
- MFAP5: Familial thoracic aortic aneurysm and aortic dissection (ORPHA:91387, frequent)
- CLIP2: Williams syndrome (ORPHA:904, frequent)
- EDA: X-linked hypohidrotic ectodermal dysplasia (ORPHA:181, occasional)
- HLA-DPA1: Granulomatosis with polyangiitis (ORPHA:900, occasional)
- IFT74: Bardet-Biedl syndrome (ORPHA:110, frequent)
- WAS: Wiskott-Aldrich syndrome (OMIM:301000, 1/1)
- PCSK9: Homozygous familial hypercholesterolemia (ORPHA:391665, frequent)
- BLK: Systemic lupus erythematosus (ORPHA:536, frequent)
- PXK: Systemic lupus erythematosus (ORPHA:536, frequent)
- BBIP1: Bardet-Biedl syndrome (ORPHA:110, frequent)
- LMO1 (LIM domain only 1): Neuroblastoma (ORPHA:635, very rare)
- CTSA: brain small vessel disease 6 with leukoencephalopathy (OMIM:621394, 1/2)
- NAA60: Bilateral striopallidodentate calcinosis (ORPHA:1980, occasional)
- ERCC8: Cockayne syndrome type 1 (ORPHA:90321, frequent); Cockayne syndrome type 1 (OMIM:216400)
- SLC2A10: Arterial tortuosity syndrome (ORPHA:3342, occasional); arterial tortuosity syndrome (OMIM:208050)
- BBS2: Bardet-Biedl syndrome (ORPHA:110, frequent); Bardet-Biedl syndrome 2 (OMIM:615981, 1/1)
- MYCN: Neuroblastoma (ORPHA:635, very rare)
- CEP164: Senior-Loken syndrome (ORPHA:3156, very frequent)
- MLX: Takayasu arteritis (ORPHA:3287, frequent)
- MDH2: Hereditary pheochromocytoma-paraganglioma (ORPHA:29072, frequent)
- MEN1: Multiple endocrine neoplasia type 1 (ORPHA:652, occasional)
- PKD1: polycystic kidney disease 1 (OMIM:173900); Autosomal dominant polycystic kidney disease (ORPHA:730, frequent)
- CDKN1B: Multiple endocrine neoplasia type 1 (ORPHA:652, occasional)
- HMOX1 (heme oxygenase 1): heme oxygenase 1 deficiency (OMIM:614034, 1/1); Heme oxygenase-1 deficiency (ORPHA:562509, frequent)
- HSD11B2: Apparent mineralocorticoid excess (ORPHA:320, very frequent); apparent mineralocorticoid excess (OMIM:218030, 9/9)
- PRKG1: Familial thoracic aortic aneurysm and aortic dissection (ORPHA:91387, frequent)
- MT-TW: MELAS syndrome (OMIM:540000)
- CC2D2A: COACH Syndrome 2 (OMIM:619111, 1/1)
- LRRC8C (leucine rich repeat containing 8 VRAC subunit C): telangiectasia, impaired intellectual development, microcephaly, metaphyseal dysplasia, eye abnormalities, and short stature (OMIM:621056, 1/2)
- SLC7A7: Lysinuric protein intolerance (ORPHA:470, occasional)
- TSC2: Tuberous sclerosis complex (ORPHA:805, occasional)
- COQ7: primary coenzyme Q10 deficiency 8 (OMIM:616733)
- SMAD4: Myhre syndrome (OMIM:139210, 2/8); Myhre syndrome (ORPHA:2588, frequent); Familial thoracic aortic aneurysm and aortic dissection (ORPHA:91387, frequent)
- SERPINA6: corticosteroid-binding globulin deficiency (OMIM:611489)
- DYRK1B: abdominal obesity-metabolic syndrome 3 (OMIM:615812, 27/27)
- WT1: Frasier syndrome (ORPHA:347, frequent); Denys-Drash syndrome (ORPHA:220, frequent); Nephroblastoma (ORPHA:654, occasional); 1 more
- APRT: Adenine phosphoribosyltransferase deficiency (ORPHA:976, frequent)
- CEP290: Bardet-Biedl syndrome (ORPHA:110, frequent); Senior-Loken syndrome (ORPHA:3156, very frequent)
- ENG: Familial cerebral saccular aneurysm (ORPHA:231160, frequent)
- MT-CO2: MELAS syndrome (OMIM:540000)
- TRIM32 (tripartite motif containing 32): Bardet-Biedl syndrome (ORPHA:110, frequent)
- MT-TF: MELAS syndrome (OMIM:540000)
- LMNA: Hutchinson-Gilford progeria syndrome (ORPHA:740, occasional); Familial partial lipodystrophy, Köbberling type (ORPHA:79084, very frequent); familial partial lipodystrophy, Dunnigan type (OMIM:151660, 1/3); 2 more
- KCTD1: Scalp-ear-nipple syndrome (ORPHA:2036, frequent); scalp-ear-nipple syndrome (OMIM:181270, 7/17)
- MT-CYB (mitochondrially encoded cytochrome b): MELAS syndrome (OMIM:540000)
- FOXE3: Familial thoracic aortic aneurysm and aortic dissection (ORPHA:91387, frequent)
- SMAD3 (SMAD family member 3): Familial thoracic aortic aneurysm and aortic dissection (ORPHA:91387, frequent)
- BBS5: Bardet-Biedl syndrome (ORPHA:110, frequent)
- DNAJC30: Williams syndrome (ORPHA:904, frequent)
- BRAF (B-Raf proto-oncogene, serine/threonine kinase): Cushing disease (ORPHA:96253, frequent)
- LDLRAP1: Homozygous familial hypercholesterolemia (ORPHA:391665, frequent)
- PKD2: polycystic kidney disease 2 (OMIM:613095, 1/3); Autosomal dominant polycystic kidney disease (ORPHA:730, frequent)
- BNC2: Posterior urethral valve (ORPHA:93110, occasional)
- MT-TS2: MELAS syndrome (OMIM:540000)
- PLAAT3: lipodystrophy, familial partial, type 9 (OMIM:620683, 3/6)
- XPNPEP3: nephronophthisis-like nephropathy 1 (OMIM:613159, 3/5)
- NOTCH2: Alagille syndrome due to a NOTCH2 point mutation (OMIM:610205)
- UMOD: familial juvenile hyperuricemic nephropathy type 1 (OMIM:162000, 42/72)
- HLA-DRB1: Systemic lupus erythematosus (ORPHA:536, frequent); Narcolepsy type 1 (ORPHA:2073, frequent)
- MDM2: lessel-kubisch syndrome (OMIM:618681, 1/1)
- IDUA: Hurler syndrome (ORPHA:93473, frequent)
- TGFBR2: Familial thoracic aortic aneurysm and aortic dissection (ORPHA:91387, frequent)
- C3: atypical hemolytic-uremic syndrome with C3 anomaly (OMIM:612925, frequent)
- STAT2: pseudo-TORCH syndrome 3 (OMIM:618886)
- FCGR3B: Systemic lupus erythematosus (ORPHA:536, frequent)
- VPS37D: Williams syndrome (ORPHA:904, frequent)
- TRIM28: Nephroblastoma (ORPHA:654, occasional)
- CD2AP: focal segmental glomerulosclerosis 3, susceptibility to (OMIM:607832)
- BBS10: Bardet-Biedl syndrome (ORPHA:110, frequent)
- PLD4: Systemic Lupus Erythematosus 18 (OMIM:621369, 1/1)
- MMP2 (matrix metallopeptidase 2): Multicentric osteolysis-nodulosis-arthropathy spectrum (ORPHA:371428, occasional)
- CDKN2A: Adrenocortical carcinoma (ORPHA:1501, frequent)
- CTLA4: Systemic lupus erythematosus (ORPHA:536, frequent); Granulomatosis with polyangiitis (ORPHA:900, occasional)
- MT-TS1: MELAS syndrome (OMIM:540000)
- RFC4: Morimoto-Ryu-Malicdan neuromuscular syndrome (OMIM:621010, 1/1)
- RFC2: Williams syndrome (ORPHA:904, frequent)
- PLIN1: PLIN1-related familial partial lipodystrophy (ORPHA:280356, obligate); PLIN1-related familial partial lipodystrophy (OMIM:613877, 1/3)
- P2RY11: Narcolepsy type 1 (ORPHA:2073, frequent)
- EPOR: primary familial polycythemia due to EPO receptor mutation (OMIM:133100)
- HLA-DPB1: Granulomatosis with polyangiitis (ORPHA:900, occasional)
- SCN2B: atrial fibrillation, familial, 14 (OMIM:615378, 1/2)
- ACVRL1: telangiectasia, hereditary hemorrhagic, type 2 (OMIM:600376)
- IL10: Systemic lupus erythematosus (ORPHA:536, frequent)
- CTNNB1: Adrenocortical carcinoma (ORPHA:1501, frequent)
- MT-ND6: MELAS syndrome (OMIM:540000)
- HLA-B: Takayasu arteritis (ORPHA:3287, frequent)
- IFIH1: Aicardi-Goutieres syndrome 7 (OMIM:615846, 1/5)
- FGFR2: Beare-Stevenson cutis gyrata syndrome (OMIM:123790, 1/1); Apert syndrome (ORPHA:87, frequent); Cutis gyrata-acanthosis nigricans-craniosynostosis syndrome (ORPHA:1555, occasional)
- NKX2-5: Familial bicuspid aortic valve (ORPHA:402075, frequent)
- CIROZ: visceral heterotaxy 14 (OMIM:621080, 1/1)
- BSND: Bartter syndrome type 4 (ORPHA:89938)
- CPOX: hereditary coproporphyria (OMIM:121300)
- BBS9: Bardet-Biedl syndrome (ORPHA:110, frequent)
- KIAA0319L: Systemic lupus erythematosus (ORPHA:536, frequent)
- NPHP3: Senior-Loken syndrome (ORPHA:3156, very frequent)
- HNRNPK: Au-Kline syndrome (OMIM:616580, 1/2)
- ARHGAP31: Adams-Oliver syndrome 1 (OMIM:100300)
- ALX4: Potocki-Shaffer syndrome (ORPHA:52022, occasional)
- MAT2A (methionine adenosyltransferase 2A): Familial thoracic aortic aneurysm and aortic dissection (ORPHA:91387, frequent)
- TMEM127: Hereditary pheochromocytoma-paraganglioma (ORPHA:29072, frequent)
- IFT27: Bardet-Biedl syndrome (ORPHA:110, frequent)
- GLA: Fabry disease (ORPHA:324, occasional); Fabry disease (OMIM:301500)
- CACNA1D: aldosterone-producing adenoma with seizures and neurological abnormalities (OMIM:615474, 2/2); Primary hyperaldosteronism-seizures-neurological abnormalities syndrome (ORPHA:369929, obligate)
- IFT140: short-rib thoracic dysplasia 9 with or without polydactyly (OMIM:266920, 2/2); Autosomal dominant polycystic kidney disease (ORPHA:730, frequent); polycystic kidney disease 9 (OMIM:621164, 47/73)
- SH2B3: primary familial polycythemia due to EPO receptor mutation (OMIM:133100)
- NOTCH3: CADASIL (ORPHA:136, occasional); familial partial lipodystrophy type 1 (OMIM:608600)
- PPOX: Variegate porphyria (ORPHA:79473, occasional)
- CFB: atypical hemolytic-uremic syndrome with B factor anomaly (OMIM:612924, frequent)
- STAT4: Systemic lupus erythematosus (ORPHA:536, frequent)
- BRCC3: Moyamoya angiopathy-short stature-facial dysmorphism-hypergonadotropic hypogonadism syndrome (ORPHA:280679, frequent)
- MYORG: Bilateral striopallidodentate calcinosis (ORPHA:1980, occasional)
- MT-TQ: MELAS syndrome (OMIM:540000)
- COL4A4: autosomal recessive Alport syndrome (OMIM:203780); X-linked Alport syndrome (OMIM:301050)
- PDGFB: Bilateral striopallidodentate calcinosis (ORPHA:1980, occasional)
- LARS2: hydrops-lactic acidosis-sideroblastic anemia-multisystemic failure syndrome (OMIM:617021)
- GTF2IRD2: Williams syndrome (ORPHA:904, frequent)
- RNU5B-1: neurodevelopmental disorder with seizures and joint laxity (OMIM:621302, 1/1)
- XYLT2: autosomal recessive inherited pseudoxanthoma elasticum (OMIM:264800, 19/67)
- CDH23: Cushing disease (ORPHA:96253, frequent); TSH-secreting pituitary adenoma (ORPHA:91347, occasional)
- PKHD1: polycystic kidney disease 4 (OMIM:263200, 12/16); Autosomal recessive polycystic kidney disease (ORPHA:731, very frequent)
- CYP11B1: congenital adrenal hyperplasia due to 11-beta-hydroxylase deficiency (OMIM:202010, 8/11); Congenital adrenal hyperplasia due to 11-beta-hydroxylase deficiency (ORPHA:90795, very frequent); Familial hyperaldosteronism type I (ORPHA:403, very frequent); 1 more
- FMO3: severe primary trimethylaminuria (OMIM:602079)
- BICC1: Autosomal dominant polycystic kidney disease (ORPHA:730, frequent)
- ALG9: Autosomal dominant polycystic kidney disease (ORPHA:730, frequent)
- GBA1: Gaucher disease type I (OMIM:230800)
- NPHP1: Bardet-Biedl syndrome (ORPHA:110, frequent); Senior-Loken syndrome (ORPHA:3156, very frequent); nephronophthisis 1 (OMIM:256100)
- LYZ: hereditary systemic amyloidosis 5 (OMIM:620658, 2/2)
- DIS3L2: Nephroblastoma (ORPHA:654, occasional)
- PRKAR1A: Adrenocortical carcinoma (ORPHA:1501, frequent); Carney complex, type 1 (OMIM:160980, 1/1); pigmented nodular adrenocortical disease, primary, 1 (OMIM:610489); 1 more
- EXOSC2: retinitis pigmentosa-hearing loss-premature aging-short stature-facial dysmorphism syndrome (OMIM:617763, 2/3)
- LIN28B: Neuroblastoma (ORPHA:635, very rare)
- G6PC1: glycogen storage disease due to glucose-6-phosphatase deficiency type IA (OMIM:232200)
- STX1A: Williams syndrome (ORPHA:904, frequent)
- ERCC4: Cockayne syndrome type 1 (ORPHA:90321, frequent); XFE progeroid syndrome (OMIM:610965, 1/1)
- VANGL1 (VANGL planar cell polarity protein 1): Caudal regression syndrome (ORPHA:3027, occasional)
- GATA5: Familial bicuspid aortic valve (ORPHA:402075, frequent)
- EIF4H: Williams syndrome (ORPHA:904, frequent)
- TBL2 (transducin beta like 2): Williams syndrome (ORPHA:904, frequent)
- BMPR2: pulmonary hypertension, primary, 1 (OMIM:178600)
- TERT: Adrenocortical carcinoma (ORPHA:1501, frequent)
